Phenotype: Coloboma
Organism: Homo sapiens
Source: Human Phenotype Ontology gene annotations
A developmental defect characterized by a cleft of some portion of the eye or ocular adnexa.
Identifier: HP:0000589
Synonyms: Notched pupil; Ocular coloboma; Ocular colobomas
Parent terms: is a Abnormal eye morphology
Child terms with annotated genes: Retinal coloboma (32); Chorioretinal coloboma (53); Optic disc coloboma (33); Iris coloboma (182); Ciliary body coloboma (2); Lens coloboma (6)

Genes with this phenotype in their diseases (73):
- ACTG1 (actin gamma 1): Baraitser-winter syndrome 2 (OMIM:614583, 5/7)
- ALX3 (ALX homeobox 3): frontorhiny (OMIM:136760)
- ASXL1 (ASXL transcriptional regulator 1): Bohring-Opitz syndrome (ORPHA:97297, frequent)
- BMP4 (bone morphogenetic protein 4): microphthalmia with brain and digit anomalies (OMIM:607932)
- CACHD1 (cache domain containing 1): Davis-Wells syndrome (OMIM:621566, 1/4)
- CAPN15 (calpain 15): oculogastrointestinal-neurodevelopmental syndrome (OMIM:619318, 4/5)
- CC2D2A (coiled-coil and C2 domain containing 2A): COACH Syndrome 2 (OMIM:619111, 1/1)
- CHD7 (chromodomain helicase DNA binding protein 7): CHARGE syndrome (ORPHA:138, very frequent); CHARGE syndrome (OMIM:214800, 53/69)
- CREBBP (CREB binding lysine acetyltransferase): Rubinstein-Taybi syndrome due to 16p13.3 microdeletion (ORPHA:353281, very rare); Rubinstein-Taybi syndrome due to CREBBP mutations (OMIM:180849); Rubinstein-Taybi syndrome due to CREBBP mutations (ORPHA:353277, very rare)
- DPYD (dihydropyrimidine dehydrogenase): dihydropyrimidine dehydrogenase deficiency (OMIM:274270)
- EIF3F (eukaryotic translation initiation factor 3 subunit F): intellectual developmental disorder, autosomal recessive 67 (OMIM:618295, 1/21)
- EP300 (EP300 lysine acetyltransferase): Rubinstein-Taybi syndrome due to EP300 haploinsufficiency (ORPHA:353284, very rare); Rubinstein-Taybi syndrome due to CREBBP mutations (OMIM:180849)
- ESCO2 (establishment of sister chromatid cohesion N-acetyltransferase 2): Roberts-SC phocomelia syndrome (OMIM:268300)
- FIBP (FGF1 intracellular binding protein): tall stature-intellectual disability-renal anomalies syndrome (OMIM:617107)
- FKRP (fukutin related protein): muscular dystrophy-dystroglycanopathy (congenital with brain and eye anomalies), type A1 (OMIM:236670); Congenital muscular dystrophy with cerebellar involvement (ORPHA:370959, occasional); muscular dystrophy-dystroglycanopathy (congenital with brain and eye anomalies), type A5 (OMIM:613153, 1/1)
- FKTN (fukutin): muscular dystrophy-dystroglycanopathy (congenital with brain and eye anomalies), type A1 (OMIM:236670)
- FOXE3 (forkhead box E3): congenital primary aphakia (OMIM:610256)
- GDF3 (growth differentiation factor 3): microphthalmia, isolated, with coloboma 6 (OMIM:613703, very frequent)
- GDF6 (growth differentiation factor 6): isolated microphthalmia 4 (OMIM:613094, 1/3); microphthalmia, isolated, with coloboma 6 (OMIM:613703, very frequent)
- GMPPB (GDP-mannose pyrophosphorylase B): Congenital muscular dystrophy with cerebellar involvement (ORPHA:370959, occasional)
- HNRNPK (heterogeneous nuclear ribonucleoprotein K): Neurodevelopmental disorder-craniofacial dysmorphism-cardiac defect-skeletal anomalies syndrome due to a point mutation (ORPHA:453504, occasional); Neurodevelopmental disorder-craniofacial dysmorphism-cardiac defect-skeletal anomalies syndrome due to 9q21.3 microdeletion (ORPHA:352665, occasional)
- HRAS (HRas proto-oncogene, GTPase): linear nevus sebaceous syndrome (OMIM:163200); Phakomatosis pigmentokeratotica (ORPHA:2874, very rare)
- KDM2B (lysine demethylase 2B): neurodevelopmental disorder with congenital cardiac defects and variable renal and ocular abnormalities (OMIM:621474, 1/1)
- KDM6A (lysine demethylase 6A): Kabuki syndrome (ORPHA:2322, occasional)
- KIAA0586 (KIAA0586): Joubert syndrome 23 (OMIM:616490, 1/8)
- KIF7 (kinesin family member 7): acrocallosal syndrome (OMIM:200990, occasional)
- KMT2D (lysine methyltransferase 2D): Kabuki syndrome (ORPHA:2322, occasional)
- KRAS (KRas proto-oncogene, GTPase): linear nevus sebaceous syndrome (OMIM:163200)
- LARGE1 (LARGE xylosyl- and glucuronyltransferase 1): muscular dystrophy-dystroglycanopathy (congenital with brain and eye anomalies), type A1 (OMIM:236670)
- MAB21L2 (mab-21 like 2): colobomatous microphthalmia-rhizomelic dysplasia syndrome (OMIM:615877, 4/6)
- MED13L (mediator complex subunit 13L): cardiac anomalies - developmental delay - facial dysmorphism syndrome (OMIM:616789)
- MED16 (mediator complex subunit 16): Guillouet-Gordon syndrome (OMIM:621220, 1/5)
- MITF (melanocyte inducing transcription factor): coloboma, osteopetrosis, microphthalmia, macrocephaly, albinism, and deafness (OMIM:617306, 1/2)
- NHEJ1 (non-homologous end joining factor 1): Microphthalmia/Coloboma 13 (OMIM:620968, 2/2)
- NR4A2 (nuclear receptor subfamily 4 group A member 2): Developmental delay-language impairment-dopa responsive dystonia-parkinsonism syndrome due to 2q24 microdeletion (ORPHA:1617, frequent)
- NRAS (NRAS proto-oncogene, GTPase): linear nevus sebaceous syndrome (OMIM:163200)
- OTX2 (orthodenticle homeobox 2): syndromic microphthalmia type 5 (OMIM:610125, 10/12)
- PACS1 (phosphofurin acidic cluster sorting protein 1): Schuurs-Hoeijmakers syndrome (ORPHA:329224, occasional)
- PAX6 (paired box 6): Autosomal dominant keratitis (ORPHA:2334, occasional)
- PCYT1A (phosphate cytidylyltransferase 1A, choline): Spondylometaphyseal dysplasia-cone-rod dystrophy syndrome (ORPHA:85167, occasional)
- PDE6D (phosphodiesterase 6D): Joubert syndrome 22 (OMIM:615665, 1/3)
- PLVAP (plasmalemma vesicle associated protein): diarrhea 10, protein-losing enteropathy type (OMIM:618183, 1/1)
- POGZ (pogo transposable element derived with ZNF domain): intellectual disability-microcephaly-strabismus-behavioral abnormalities syndrome (OMIM:616364, 2/14)
- POMGNT1 (protein O-linked mannose N-acetylglucosaminyltransferase 1 (beta 1,2-)): muscular dystrophy-dystroglycanopathy (congenital with brain and eye anomalies), type A3 (OMIM:253280); Congenital muscular dystrophy with cerebellar involvement (ORPHA:370959, occasional)
- POMK (protein O-mannose kinase): muscular dystrophy-dystroglycanopathy (congenital with brain and eye anomalies), type a, 12 (OMIM:615249); Congenital muscular dystrophy with cerebellar involvement (ORPHA:370959, occasional)
- POMT1 (protein O-mannosyltransferase 1): muscular dystrophy-dystroglycanopathy (congenital with brain and eye anomalies), type A1 (OMIM:236670); Congenital muscular dystrophy with cerebellar involvement (ORPHA:370959, occasional)
- POMT2 (protein O-mannosyltransferase 2): muscular dystrophy-dystroglycanopathy (congenital with brain and eye anomalies), type A1 (OMIM:236670); Congenital muscular dystrophy with cerebellar involvement (ORPHA:370959, occasional)
- PPP2R5C (protein phosphatase 2 regulatory subunit B'gamma): Houge-Janssens syndrome 4 (OMIM:621185, 1/26)
- PQBP1 (polyglutamine binding protein 1): Renpenning syndrome (OMIM:309500, 2/49)
- PRMT7 (protein arginine methyltransferase 7): Short stature-brachydactyly-obesity-global developmental delay syndrome (ORPHA:464288, occasional)
- PUF60 (poly(U) binding splicing factor 60): Intellectual disability-cardiac anomalies-short stature-joint laxity syndrome (ORPHA:508498, frequent); 8q24.3 microdeletion syndrome (OMIM:615583, 1/6)
- RERE (arginine-glutamic acid dipeptide repeats): neurodevelopmental disorder with or without anomalies of the brain, eye, or heart (OMIM:616975, 2/10)
- SALL4 (spalt like transcription factor 4): Acro-renal-ocular syndrome (ORPHA:959, occasional)
- SATB2 (SATB homeobox 2): SATB2-associated syndrome due to a chromosomal rearrangement (ORPHA:251028, occasional)
- SEMA3E (semaphorin 3E): CHARGE syndrome (ORPHA:138, very frequent)
- SHH (sonic hedgehog signaling molecule): solitary median maxillary central incisor syndrome (OMIM:147250, occasional)
- SIN3A (SIN3 transcription regulator family member A): 15q24 microdeletion syndrome (ORPHA:94065, occasional)
- SIX6 (SIX homeobox 6): anophthalmia/microphthalmia-esophageal atresia syndrome (OMIM:206900, 1/9)
- SMCHD1 (structural maintenance of chromosomes flexible hinge domain containing 1): arhinia, choanal atresia, and microphthalmia (OMIM:603457, 19/40)
- SOX2 (SRY-box transcription factor 2): anophthalmia/microphthalmia-esophageal atresia syndrome (OMIM:206900, 1/9)
- SPECC1L (sperm antigen with calponin homology and coiled-coil domains 1 like): Tessier number 4 facial cleft (OMIM:600251, occasional)
- SPTBN1 (spectrin beta, non-erythrocytic 1): developmental delay, impaired speech, and behavioral abnormalities (OMIM:619475, 2/29)
- SRD5A3 (steroid 5 alpha-reductase 3): SRD5A3-congenital disorder of glycosylation (OMIM:612379, 4/4); SRD5A3-CDG (ORPHA:324737, frequent)
- TBC1D23 (TBC1 domain family member 23): pontocerebellar hypoplasia, type 11 (OMIM:617695, 2/6)
- TBR1 (T-box brain transcription factor 1): Developmental delay-language impairment-dopa responsive dystonia-parkinsonism syndrome due to 2q24 microdeletion (ORPHA:1617, frequent)
- TBX22 (T-box transcription factor 22): Abruzzo-Erickson syndrome (OMIM:302905); Abruzzo-Erickson syndrome (ORPHA:921, frequent)
- TFAP2A (transcription factor AP-2 alpha): Branchio-oculo-facial syndrome (ORPHA:1297, very frequent)
- TMEM138 (transmembrane protein 138): Joubert syndrome 16 (OMIM:614465, 6/11)
- TMEM237 (transmembrane protein 237): Joubert syndrome 14 (OMIM:614424, 2/14)
- TMEM67 (transmembrane protein 67): COACH syndrome 1 (OMIM:216360, 5/12)
- WASHC5 (WASH complex subunit 5): Ritscher-Schinzel syndrome 1 (OMIM:220210)
- WDR37 (WD repeat domain 37): neurooculocardiogenitourinary syndrome (OMIM:618652, 4/5)
- ZMIZ1 (zinc finger MIZ-type containing 1): neurodevelopmental disorder with dysmorphic facies and distal skeletal anomalies (OMIM:618659)

Genes in whose patients this phenotype was looked for and not seen (6):
- CEP41 : Joubert syndrome 15 (OMIM:614464, 0/5)
- UGGT1 : Congenital disorder of glycosylation, type IICC (OMIM:621381, 0/8)
- IFT56 (intraflagellar transport 56): biliary, renal, neurologic, and skeletal syndrome (OMIM:619534, 0/1)
- ARMC9 : Joubert syndrome 30 (OMIM:617622, 0/8)
- TBC1D32 : Alsahan-Harris syndrome (OMIM:621307, 0/7); retinitis pigmentosa 100 (OMIM:621280, 0/5)
- EP300 : Rubinstein-Taybi syndrome due to EP300 haploinsufficiency (OMIM:613684, 0/7)

Further genes annotated to more specific terms (173):
PORCN, IFT74, PNPLA6, FGFRL1, VSX2, RXYLT1, DACT1, ZRSR2, HCCS, POLR1D, DAG1, DISP1, DHCR7, C2CD3, TBX4, HYLS1, CRYAA, EPCAM, FLNA, MMP14, SUFU, ADNP, COL4A1, INTS1, KCTD1,
CDON, TMEM231, RPGRIP1L, VPS35L, TCTN3, NELFA, SMO, FOXH1, HHAT, PIGG, CRYBB2, GLI2, TRIM44, CENPF, CRYGC, TENM3, DPYSL5, B9D2, SPINT2, TCEAL1, MMP2, WHCR, B3GALNT2, TBC1D32, WNT3,
ELP4, GZF1, RBSN, CSPP1, NODAL, FLI1, B9D1, CRYBB1, ZEB2, BCOR, IGBP1, TRRAP, CEP290, SIX3, ALG2, TCTN2, INPP5E, CEP120, NOTCH3, TMEM218, TRIM37, FGFR2, PTCH2, ZIC2, ALDH1A3,
TBC1D20, LRP2, MPDZ, PRR12, SALL2, MIR204, FGF8, AKT1, CLDN19, NDUFB11, CBY1, MAN2C1, CHN1, DLL1, CEP41, ALG3, MAU2, NSD2, POLR1B, MAF, PIGL, MKS1, NOTCH2, GNAQ, WAC,
ESAM, NAA10, PAX2, ABCB6, TMEM216, ACTB, PTCH1, CPLANE1, B4GAT1, GAS1, RAB18, CRYGD, PIBF1, OFD1, ZNF668, TCOF1, ATP6V1A, FGF3, CEP104, ARL13B, MAFB, FBXW11, RSPO2, CRYBA4, B3GLCT,
NR6A1, FOXC1, DYRK1A, ARL3, RAB3GAP2, ROR1, LETM1, GJA8, CRIPTO, RBP4, CRPPA, VPS13B, MAX, CTBP1, KATNIP, DDX11, RAP1B, ZNF423, TCTN1, CCDC22, YAP1, KIAA0753, RB1, HMGB3, C12orf57,
MBTPS2, FZD5, ARMC9, POLR1C, KIFBP, DDX59, NPHP1, MED12L, ATOH7, TGIF1, AHI1, ANK1, HMX1, CPLX1, RAB3GAP1, FGFR1, CASK, TOGARAM1, POMGNT2, NIPBL, UGGT1, COX7B, SALL1
